GO term: regulation of protein complex stability
Species: Homo sapiens
Database: Gene Ontology annotations
Description: Any process that affects the structure and integrity of a protein complex by altering the likelihood of its assembly or disassembly.
Identifier: GO:0061635
Parent terms: is a regulation of biological quality
Aspect: biological process
Evidence codes: IDA direct assay; IEA electronic annotation; IMP mutant phenotype; ISS sequence or structural similarity

Genes annotated directly (12):
- ATG14 (autophagy related 14): involved in, IMP (has input BECN1; happens during macroautophagy) PMID:23878393
- CSTPP1 (centriolar satellite-associated tubulin polyglutamylase complex regulator 1): involved in, IDA (part of microtubule cytoskeleton organization) PMID:34782749
- HSPA8 (heat shock protein family A (Hsp70) member 8): involved in, ISS
- IRGM (immunity related GTPase M): involved in, IMP PMID:25891078
- LUZP1 (leucine zipper protein 1): involved in, ISS; IEA
- NCLN (nicalin): involved in, IDA (has input NOMO2; has input TMEM147) PMID:20538592
- SCOC (short coiled-coil protein): involved in, IMP PMID:22354037
- SNF8 (SNF8 subunit of ESCRT-II): involved in, IMP (has input VPS36; has input VPS25) PMID:17714434
- SQSTM1 (sequestosome 1): involved in, IDA (has input TRIM5; has input MAP1LC3B) PMID:25127057
- TAPBP (TAP binding protein): involved in, IDA PMID:18802093
- TBX3 (T-box transcription factor 3): involved in, IEA
- TRAPPC11 (trafficking protein particle complex subunit 11): involved in, IMP (has input TRAPP complex) PMID:21525244
